Organism: Mus musculus
Source: miEAA, miRTarBase mature

microRNAs (2):
mmu-miR-30e-5p mmu-miR-15a-5p

microRNA set: Frmpd1
